Organism: Homo sapiens
Source: Rat Genome Database disease ontology annotations
Evidence codes: IAGP association of genotype and phenotype

Genes annotated directly (17):
- ACTB (actin beta): IAGP from ClinVar PMID:25741868
- ARID1B (AT-rich interaction domain 1B): IAGP from ClinVar PMID:17576681
- ATAD3A (ATPase family AAA domain containing 3A): IAGP from ClinVar
- BICD2 (BICD cargo adaptor 2): IAGP from ClinVar PMID:25741868
- CIT (citron rho-interacting serine/threonine kinase): IAGP from ClinVar PMID:25741868
- COL4A1 (collagen type IV alpha 1 chain): IAGP from ClinVar PMID:16199547; IAGP from ClinVar PMID:25741868
- GJB2 (gap junction protein beta 2): IAGP from ClinVar PMID:10376574
- HACE1 (HECT domain and ankyrin repeat containing E3 ubiquitin protein ligase 1): IAGP from ClinVar PMID:26424145
- KAT6B (lysine acetyltransferase 6B): IAGP from ClinVar PMID:22265014
- KIF7 (kinesin family member 7): IAGP from ClinVar PMID:19666503
- KMT2A (lysine methyltransferase 2A): IAGP from ClinVar; IAGP from ClinVar PMID:25741868
- NBAS (NBAS subunit of NRZ tethering complex): IAGP from ClinVar PMID:25741868
- NDUFAF8 (NADH:ubiquinone oxidoreductase complex assembly factor 8): IAGP from ClinVar PMID:25741868
- PCLO (piccolo presynaptic cytomatrix protein): IAGP from ClinVar PMID:25741868
- PEX5 (peroxisomal biogenesis factor 5): IAGP from ClinVar PMID:25741868
- ZBTB18 (zinc finger and BTB domain containing 18): IAGP from ClinVar; IAGP from ClinVar PMID:27598823
- ZEB2 (zinc finger E-box binding homeobox 2): IAGP from ClinVar PMID:25741868

Disease: Colpocephaly
Identifier: DOID:9004327
Parent terms: is a brain disease
